Organism: Xenopus tropicalis
Source: Gene Ontology annotations
Aspect: biological process
Evidence codes: IEA electronic annotation; ISS sequence or structural similarity

Genes annotated directly (1):
- ddi2 (DNA damage inducible 1 homolog 2): acts upstream of or within, ISS; IEA

GO term: cellular response to hydroxyurea
Any process that results in a change in state or activity of a cell (in terms of movement, secretion, enzyme production, gene expression, etc.) as a result of a hydroxyurea stimulus.
Identifier: GO:0072711
Synonyms: cellular response to HU
Parent terms: is a response to hydroxyurea; is a cellular response to nitrogen compound
